Phospholipase C-mediated Cascade FGFR1
Homo sapiens, Enrichr library Reactome Pathways 2024

Set type: genes taking part in a curated pathway
Resource: https://reactome.org/download-data

Genes (16):
FGF23 FGFR1 FGF9 FGF5 FGF2 FGF17 PLCG1 FGF1 FGF20 FGF4 FGF22 FGF6 FGF10 FGF3 KL FGF8
